mesenchymal layer of dorsal pelvic urethra
Mus musculus, Alliance of Genome Resources curated wild-type expression

Identifier: EMAPA:31575
Parent terms: is a urinary system mesenchyme; part of mesenchymal layer of pelvic urethra
Aspect: anatomical structure

Genes expressed here (8):
- Axin2 (axin 2): (TS22, RNA in situ)
- Dnmt1 (DNA methyltransferase 1): (TS22, RNA in situ)
- Dnmt3a (DNA methyltransferase 3A): (TS22, RNA in situ)
- Dnmt3b (DNA methyltransferase 3B): (TS22, RNA in situ)
- Kdm1a (lysine (K)-specific demethylase 1A): (TS22, RNA in situ)
- Meis1 (Meis homeobox 1): (TS21, RNA in situ)
- Srd5a2 (steroid 5 alpha-reductase 2): (TS22, RNA in situ)
- Wif1 (Wnt inhibitory factor 1): (TS22, RNA in situ)
